GO term: palmitoleyl hydrolase activity
Species: Macaca mulatta
Database: Gene Ontology annotations
Description: Catalysis of a hydrolase reaction that removes a palmitoleyl moiety, a 16-carbon monounsaturated fatty acid (C16:1), from some substrate.
Identifier: GO:1990699
Parent terms: is a carboxylic ester hydrolase activity
Aspect: molecular function
Evidence codes: IEA electronic annotation

Genes annotated directly (1):
- NOTUM (notum, palmitoleoyl-protein carboxylesterase): enables, IEA
